Set: toxic
Species: Homo sapiens
Database: Harmonizome dataset GeneRIF Biological Term Annotations
Set type: biological term
Association: gene-biological term associations from literature-supported statements describing functions of genes
Measurement: association by literature curation

Genes (183):
TARDBP, CLU, LTA, AVP, ERCC6, SLC1A1, NPY, ALDH7A1, HTN3, SLC47A1, TPMT, KMT2A, HERPUD1, SRR, HSPA8, HOXA1, ATXN8, PICALM, FUS, BACE1, NUDT5, LRRK2, PPARGC1A, ABL1, SNCA,
GRIN3A, UGT1A1, ATM, NIPA1, GPX1, ACHE, ACP1, DUX4L1, HSD17B10, PEBP1, TLR4, EGFR, TGFB1, RUNX1T1, CYP2C9, CYP3A4, NPTXR, PTGS2, IAPP, APP, CALCA, NOS2, PRNP, DIO1, TP63,
ATXN3, CYP2A6, CYP7A1, SUMO1, NQO2, AICDA, GBA1, ETHE1, LRG1, PSEN1, FASLG, LITAF, CCL2, CCDC6, GJB1, CACNA1G, SLC1A3, NUGGC, MAPT, ALOX5AP, CXCL8, KRT18, ANXA1, FYN, CYCS,
PRKN, SP1, KLRC2, CX3CL1, CD163, AS3MT, IFNG, PREP, MIR192, NPTX1, ADAM33, HP, ABCG2, CYP2E1, TSHR, HLA-DRB4, PABPN1, NGF, ELAVL1, GNAS, ADORA2A, MPO, HSP90AA1, TNFRSF1B, TRPA1,
CRYAA, MAP2K1, CTSB, FGF7, GPR39, RAD18, TNFSF10, HTT, HMGB1, MIR326, ABCA4, DAOA, ATXN7, NGB, DIO2, TNF, SPTLC1, GSTM1, ABCC4, RALBP1, ALOX5, PRF1, LCAT, MMP2, ADAM17,
PTH, AKT1, ACADS, NOTCH1, NR3C1, LEP, CDK5, LRRK1, SFTPC, LMNA, KIT, TM2D1, ITM2B, MLF1, HSD11B2, TTR, AHR, MIF, F3, DPYD, IGFBP6, ABCC3, PRKAA1, TF, SLC1A2,
KCNH2, PLAUR, JPH3, KLRD1, MMP9, CYP2C19, ALAD, ATXN8OS, TP53, IL10, FAS, VEGFA, SLC10A2, STUB1, FMR1, UBB, HLA-B, PIGF, CACNA1A, GC, MVP, HPX, MMP1, RAB7A, HMOX1,
NPTX2, FPR1, CALHM1, ADIPOQ, SOD1, SLC39A14, AHRR, GSTP1
